sad
Homo sapiens, Harmonizome dataset GeneRIF Biological Term Annotations

Set type: biological term
Association: gene-biological term associations from literature-supported statements describing functions of genes
Measurement: association by literature curation

Genes (29):
- A2M (alpha-2-macroglobulin)
- ADAM9 (ADAM metallopeptidase domain 9)
- APP (amyloid beta precursor protein)
- BDNF (brain derived neurotrophic factor)
- BRSK2 (BR serine/threonine kinase 2)
- COMT (catechol-O-methyltransferase)
- DNM1L (dynamin 1L)
- DRD2 (dopamine receptor D2)
- DRD4 (dopamine receptor D4)
- FYN (FYN proto-oncogene, Src family tyrosine kinase)
- GNB3 (G protein subunit beta 3)
- GPR50 (G protein-coupled receptor 50)
- HTR2A (5-hydroxytryptamine receptor 2A)
- IL6R (interleukin 6 receptor)
- MKI67 (marker of proliferation Ki-67)
- MME (membrane metalloendopeptidase)
- MTOR (mechanistic target of rapamycin kinase)
- NPAS2 (neuronal PAS domain protein 2)
- OGG1 (8-oxoguanine DNA glycosylase)
- PSEN2 (presenilin 2)
- S100A2 (S100 calcium binding protein A2)
- SLC45A2 (solute carrier family 45 member 2)
- SLC6A4 (solute carrier family 6 member 4)
- SOAT1 (sterol O-acyltransferase 1)
- TNF (tumor necrosis factor)
- TOMM40 (translocase of outer mitochondrial membrane 40)
- TPH2 (tryptophan hydroxylase 2)
- TSC1 (TSC complex subunit 1)
- TSC2 (TSC complex subunit 2)
